# PMC5728719-elife-28415-fig2-data1.xlsx-13 Leader V 15 Trailer DE dn-Name

Organism: Homo sapiens
Source: Enrichr library Rummagene signatures
Set type: gene sets mined from supplementary tables of open-access papers
Resource: https://rummagene.com/

Labelled down (180):
UGT8, SGIP1, CACNG4, SYCP2, PROX1, CNRIP1, TNNT3, PDZRN4, GFRAL, CHRNB4, FAM20A, SGPP2, NEFM, CACNB2, DMRT1, LRRC17, KCNC2, CLCN1, RFX8, SYNDIG1L, AIFM3, BEGAIN, SLC46A3, DLG2, TNFRSF13B,
AKAP14, PRDM12, CRYBA4, MAT1A, MBOAT1, ASB2, ADGRB3, SSTR3, TMEM132B, PPP1R9A, OVOL2, CALB1, FMO3, DNAI4, ART4, PLCXD1, SNAP91, ODF2L, CHRNA10, ABI3BP, GABRG3, RYR2, ST18, GDF10, NEB,
LPAR3, PLEKHG5, GABRB3, HPSE, FGF16, GADL1, NHLH1, CRHR1, AOAH, CORO2A, BRDT, ISM1, CA13, SHOC1, COLQ, NECAB1, TMEM132E, TMEM163, KLC1, NTN3, BEST3, COL15A1, WDR17, SLAIN1, ELAVL4,
NRIP3, CDH10, AK7, PKIB, WNT7B, ABLIM2, CARMIL2, LOX, CITED4, STMN2, SCUBE2, EFHB, CALCA, MAMDC2, CFAP58, KLHL32, TRAPPC3L, TSGA10, HCN2, CASZ1, MMD2, NEUROD4, MYT1, SSTR2, MAP3K9,
SYT7, GPD1, SHOX2, PPFIA4, NEFL, RNF19B, PRDM8, TLR4, CCDC60, CHRNA3, GLRB, HS3ST5, FAH, RBBP8, LINC02210-CRHR1, WFIKKN2, PTPRT, KCNK2, COL6A2, ARMC2, NRG1, TTN, TAGLN3, SLC22A7, AKAP6,
RAB38, CD109, PADI3, POU4F3, BRICD5, NEUROD1, MYOM2, GNG13, NYAP2, SYNPO2, PGR, SLC60A1, FAM3B, SYT14, CRYBB1, AGT, GPR20, SEZ6L, LMX1A, MAP1A, AMIGO3, RASD1, GPC3, KCNQ3, CA12,
HMX2, UNC5A, TRPM6, MYOD1, NOL4, KIAA0408, GALNT9, CHGA, NOS1, HORMAD2, IRX1, NOX3, NKD1, LAMA2, CACNA1E, WDFY4, MYOM3, EVA1A, PJVK, HMX1, TNNI2, MAP1B, LAMB2, TOGARAM2, SRRM3,
PPP1R17, RDH10, DPEP1, TRPC7, SYT4

Study: PMC5728719
